# definitive hemopoiesis (GO:0060216)

Organism: Rattus norvegicus
Source: miEAA, GO Annotations indirect mature

microRNAs (4):
- rno-miR-7a-5p
- rno-miR-93-5p
- rno-miR-7b
- rno-miR-34a-5p
